Organism: Mus musculus
Source: MSigDB 2026.2.Mm, Mammalian Phenotype Ontology

Members (26):
- Cap2 (cyclase associated actin cytoskeleton regulatory protein 2)
- Ano6 (anoctamin 6)
- Cacna1g (calcium channel, voltage-dependent, T type, alpha 1G subunit)
- Cldn12 (claudin 12)
- Rex1bd (required for excision 1-B domain containing)
- Hyls1 (HYLS1, centriolar and ciliogenesis associated)
- Gja5 (gap junction protein, alpha 5)
- Kctd19 (potassium channel tetramerisation domain containing 19)
- Nkx2-5 (NK2 homeobox 5)
- Cldn19 (claudin 19)
- Kel (Kell metallo-endopeptidase)
- Enox1 (ecto-NOX disulfide-thiol exchanger 1)
- Esrra (estrogen related receptor, alpha)
- Ermp1 (endoplasmic reticulum metallopeptidase 1)
- Gsta4 (glutathione S-transferase, alpha 4)
- Scarb1 (scavenger receptor class B, member 1)
- Gpbp1 (GC-rich promoter binding protein 1)
- Sorbs2 (sorbin and SH3 domain containing 2)
- Prkag2 (protein kinase, AMP-activated, gamma 2 non-catalytic subunit)
- Gjd3 (gap junction protein, delta 3)
- Sycp3 (synaptonemal complex protein 3)
- Cyp4b1 (cytochrome P450, family 4, subfamily b, polypeptide 1)
- Elmod1 (ELMO/CED-12 domain containing 1)
- Tbx5 (T-box 5)
- Scn5a (sodium channel, voltage-gated, type V, alpha)
- Scyl1 (SCY1-like 1 (S. cerevisiae))

Gene list: MP_ABNORMAL_PQ_INTERVAL
anomaly in the length of time between the beginning of atrial depolarization and the end of atrial repolarization (or recovery), measured by the interval from the beginning of the P wave to the end of the Q wave
Exact source: MP:0011918
